GO term: G-protein alpha-subunit binding
Species: Drosophila melanogaster
Database: Gene Ontology annotations
Description: Binding to a G-protein alpha subunit. The alpha subunit binds a guanine nucleotide.
Identifier: GO:0001965
Synonyms: G-alpha protein subunit binding
Parent terms: is a protein binding
Aspect: molecular function
Evidence codes: IBA biological aspect of ancestor; IPI physical interaction

Genes annotated directly (5):
- Dhit (Double hit): enables, IPI with Galphao PMID:24560274
- kermit (kermit): enables, IPI with Galphao PMID:24204696
- loco (locomotion defects): enables, IPI with Galphai PMID:15937221
- pins (partner of inscuteable): enables, IBA
- ric8a (ric8a): enables, IPI with Galphai PMID:16228011; IPI with Galphai PMID:16228012; IBA
